# intracellularly phosphatidylinositol-3,5-bisphosphate-gated monatomic cation channel activity

Organism: Canis lupus familiaris
Source: Gene Ontology annotations
Aspect: molecular function
Evidence codes: IBA biological aspect of ancestor; IEA electronic annotation

Enables the transmembrane transfer of cations by a channel that opens when phosphatidylinositol-3,5-bisphosphate has been bound by the channel complex or one of its constituent parts.

Genes annotated directly (3):
- MCOLN1 (mucolipin TRP cation channel 1): enables, IEA
- TPCN1 (two pore segment channel 1): enables, IEA
- TPCN2 (two pore segment channel 2): enables, IBA; IEA

Identifier: GO:0097682
Synonyms: intracellular phosphatidylinositol-3,5-bisphosphate-sensitive monatomic cation channel activity
Parent terms: is a intracellularly ligand-gated monoatomic ion channel activity; is a ligand-gated monoatomic cation channel activity
